# MP_ABNORMAL_TESTIS_WEIGHT

Organism: Mus musculus
Source: MSigDB 2026.2.Mm, Mammalian Phenotype Ontology

anomaly in the average weight of the male reproductive glands

Members (376):
Cbfa2t2, Rnf138, Nr0b2, Kit, Dhh, Spata22, Crisp4, Psap, Rad51ap2, Papolb, Gt(ROSA)26Sor, Ggnbp2, Tpst2, Cep70, Chst8, Kitl, Ctsl, Ahr, Tex14, Gas2l1, Tesmin, Boll, Terb2, Ar, Rxfp2,
Hivep1, Mei4, Syce2, Fam170a, Sycp3, Mcm8, Fbxo38, Nkx2-1, Lhcgr, Camk4, Actl7b, Usp17lc, Gtf2a1, Rbm46, Lrguk, Cep131, Bmp8b, Ovol1, Uts2b, Axdnd1, Cdkn2a, Bub1, Map2, Bmyc, Stub1,
Mycbpap, Lama2, Dkkl1, Sh2b1, Pth2, Elovl2, Fanca, Cul4a, Tmf1, Alkbh5, Hadh, Tsga8, Hmga2, Meiob, Vps54, Egr1, Scaper, Kctd13, Bmal1, Spata20, Hsp90aa1, Ide, Cpeb1, Etv5, E2f1,
Sppl2c, Helq, Eif2s2, Arsa, Tbc1d4, Hormad1, Mrnip, Nos1, Zfp296, Slc25a31, Canx, Eif4g3, Mad2l2, Cntd1, Slc19a2, Eno4, Cadm1, Epb41l2, Cst8, Slc14a2, Snrpe, Dnmt3c, Dnd1, Tasp1, Spidr,
Atat1, Brd7, Tert, Sohlh1, Exo1, Tdrd5, Pramel13, Kif18a, Timp1, Brdt, Ptp4a2, Tubb4b, Dmc1, Gm38999, Mtmr14, Lgals3, Rbm5, Tsc22d3, Islr, Phf13, Golga3, Plcb1, Map7, Sox3, Cfap119,
Zfp384, Gstk1, Strbp, Zbtb16, Prdx4, Tex19.1, Adad2, Zdhhc19, Eif2s3y, Kdm3a, Zfp110, Acvr2a, Sult1e1, Sbf1, Fbxo43, Ssmem1, Kiss1r, Rnf216, Fance, Psma8, Patz1, Msh5, Sun1, Pik3cb, Pum1,
Gkap1, Rad18, Snord50b, Ehd1, Redic1, Sohlh2, Adipor2, Tcfl5, Fancl, Henmt1, Nr0b1, Pum2, Ccna1, Stx2, Knstrn, Ddx25, Lmtk2, Nxf2, Nphp1, Nr2c2, Adra1b, Fstl3, Spo11, Stk35, Pick1,
Septin12, Hspbp1, Cib1, Gpat2, Asmt, Lgr4, Inhba, Rpl39l, Gal3st1, Gnrhr, Fndc3a, Lancl1, Bcorl1, Ghr, Sox8, Chd7, Bax, Gprc6a, Pcsk1, Cibar1, Tbc1d20, Cep63, Btbd18, Alkbh1, Swsap1,
Fmr1, Limk2, Dynlt2a1, Faap100, Fyn, Ehd4, Ankrd31, Nabp1, CK137956, Ddhd1, Wfdc15a, Cib4, Topaz1, Slc14a1, Plk4, Hormad2, Nos2, Fbxo7, Vrk1, Msh4, Prdm9, Esr1, Fads2, Brip1, Asz1,
Kctd19, Kpna6, Piwil1, Orai1, Mns1, Golga2, Ing2, Shoc1, Snord50a, Katnal1, Hip1, Rhobtb3, Zswim7, Inha, Spata2, Taf4b, Akap9, Pttg1, Tdrd12, Prdm1, Hspa2, Smc1b, Mkrn2, Utp14b, Taf7l,
Lipe, Safb2, Egr4, Vdac3, Cfap91, Tex46, Ago4, Safb, Ptdss2, Odf4, Sycp2, Cyp19a1, Xkr8, Gal, M1ap, Bcl2l2, Parp12, Mybl1, Cnbd2, Lep, Ids, Mov10l1, Rimklb, Dmrtc2, Csf1,
Rnf212, Arl4a, Bco2, Bmi1, Cfap65, Pafah1b2, Pin1, Rabl2, Aqp8, Mlx, Hsf2, Nanos3, Npbwr1, Csnk1g2, Ndrg3, Fshr, Piwil2, Ror2, Trim41, Fancg, Rad21l, Tmem203, Sox30, Pldi, Pold3,
Emc10, Cdk4, Pax8, Alk, Chtf18, Adgb, Vdr, Ncoa2, Ccnd2, Dedd, Sycp1, Guf1, Nr5a1, Mark2, Spink2, Tex15, Trp53, Tbpl1, Spmap2, Morc2b, Ccdc183, Ppp2r1b, Aspm, Pias2, Far1,
Tnf, Upf3a, Prokr2, Nfe2l2, Upk1a, Fshb, Zcwpw1, Cby3, Tkt, Tspyl5, Dpy19l2, Rec114, Ube3a, Vgf, Wdr62, Spmip7, Xpa, Rad51c, Fads1, Ube2b, Adamts16, Spata16, Spast, Hspa4, Trappc2l,
Arhgap28, Tdrd9, Shcbp1l, Hsf5, Prr19, Zc3hc1, Fanci, Crem, Rxfp1, Cnot7, Fancc, Piwil4, Prl3c1, Sirt1, Nanos2, Atr, Bsg, Ccdc182, Foxa3, Ccdc152, Ythdc2, Ubqln4, Otx2, Hsd17b3, Gja1,
Ggt1

Exact source: MP:0004850
